DisGeNET Gene-Disease Associations
Organism: Homo sapiens
Source: Harmonizome
Gene-disease associations sourced from curated repositories, GWAS catalogues, animal models and the scientific literature

Malignant Phyllodes Tumor Of Breast: BRCA1, EGFR, NF1
Solid/Multicystic Ameloblastoma: BRAF, FGFR2, HRAS, NRAS, SDC1, SMO
Bilateral Congenital Dislocation Of Hip: COL1A1, SHROOM4
Cilioretinal Artery Occlusion: LPA
Glycoprotein Vi Deficiency: GP6
Pseudoprecocious Puberty: BRD2, CYP11B1, MPHOSPH6, MPZ
Vaccine Associated Paralytic Poliomyelitis: BTK, CHAT
Heart And Brain Malformation Syndrome: SMG9
Lateral Medullary Syndrome: FSHB
Valvular Sclerosis: NTF3
Fallopian Tube Gestational Choriocarcinoma: CDKN1C, CIB2
Basal Ganglion Degeneration: CP, FTL, MED20
Gastric Varix: COX8A, PAEP, SST, STS, VWF
Unilateral Lobar Pulmonary Agenesis: EFNB2
Spondylo-Megaepiphyseal-Metaphyseal Dysplasia: NKX3-2
Lack Of Bone Formation: RUNX2
Biloma: TMPRSS11D
Akinetic Rigid Syndrome: JPH3
Morning Glory Anomaly: DNM1L, OPA1, PAX2, PAX6, TMEM237
Transient Hypothyroxinemia: SERPINA7
Diastrophic Dysplasia, Broad Bone-Platyspondylic Variant: SLC26A2
Congenital Chloride Diarrhea: CFTR, SLC26A3, SLC26A5
Postoperative Hypothyroidism: SLC5A5
Chronic Emphysema: ACE
Lymphangiectasis, Intestinal: CALCRL, CCBE1, CD55, FAT4, FLT4, VEGFC
Paternal Uniparental Disomy Of Chromosome 6: PLAGL1
Pseudomonas Aeroginosa: HRNR, SMIM10L2A, SMIM10L2B
Renal Hypophosphatemia: DMP1, ENPP1, FGF23
Mosaic Turner Syndrome: AR, DERL2, NIPBL, PGD
Pulmonary Lymphangiomyomatosis: HMGA2, TSC1, TSC2
